coronary artery morphogenesis
Mus musculus, Gene Ontology annotations

The process in which the anatomical structures of coronary arteries are generated and organized. Coronary arteries are blood vessels that transport blood to the heart muscle.

Identifier: GO:0060982
Parent terms: is a artery morphogenesis; is a coronary vasculature morphogenesis
Aspect: biological process
Evidence codes: IMP mutant phenotype; TAS traceable author statement

Genes annotated directly (10):
- Arid2 (AT-rich interaction domain 2): acts upstream of or within, IMP PMID:25299188
- Ctnnb1 (catenin beta 1): involved in, TAS PMID:20299672
- Hand2 (heart and neural crest derivatives expressed 2): acts upstream of or within, IMP (occurs in embryo) PMID:21350214
- Lrp2 (low density lipoprotein receptor-related protein 2): involved in, IMP PMID:26822476
- Notch1 (notch 1): involved in, IMP PMID:21311046
- Nrp1 (neuropilin 1): involved in, IMP PMID:23639442
- Sec24b (SEC24 homolog B, COPII coat complex component): acts upstream of or within, IMP PMID:20215345
- Tbx1 (T-box 1): acts upstream of or within, IMP PMID:18583714 | involved in, TAS PMID:20299672
- Tgfbr1 (transforming growth factor, beta receptor I): involved in, IMP (occurs in arterial system smooth muscle) PMID:18718461
- Vegfa (vascular endothelial growth factor A): involved in, IMP PMID:18093989
